Organism: Rattus norvegicus
Source: miEAA, miRWalk GO mature

microRNAs (5):
- rno-miR-16-5p
- rno-miR-499-5p
- rno-miR-34a-5p
- rno-miR-15b-5p
- rno-miR-1-3p

microRNA set: GO0048709 oligodendrocyte differentiation
